MP_ABNORMAL_RETINOL_LEVEL
Mus musculus, MSigDB 2026.2.Mm, Mammalian Phenotype Ontology

any anomaly in the concentration of retinol, which plays an essential role in metabolic functioning of the retina, and growth and differentiation

Exact source: MP:0011234

Members (10):
Dhrs3 Lrat Rbp1 Rbp2 Rbp4 Rdh1 Rho Sik3 Stra6 Ttr
